Organism: Homo sapiens
Source: miEAA, miRWalk GO mature

microRNAs (8):
hsa-miR-192-5p, hsa-miR-124-3p, hsa-miR-10a-5p, hsa-miR-222-3p, hsa-miR-324-5p, hsa-miR-221-3p, hsa-miR-7-5p, hsa-miR-215-5p

microRNA set: GO0008574 plus end directed microtubule motor activity
